Organism: Homo sapiens
Source: Enrichr library Rummagene kinases
Set type: gene sets mined from supplementary tables of open-access papers
Resource: https://rummagene.com/

Genes (75):
ABI2 AGAP1 AGTRAP APOL1 APOL2 APOL3 APOL4 ARRB2 ATF7IP2 BPI CASP9 CCDC136 CD93 CITED4 CLEC5A CLPTM1L COL18A1 COP1 CPEB2 CSF2RB CXCR2 CYTIP DAZAP2 DBT DET1
ECE1 ECHDC3 ERF FLOT1 GBA1 GCM1 GPHRA GPHRB HEG1 HIBADH HOXB2 HYLS1 IL4R IL7R IMPA2 IMPDH1 KIF20B KLRB1 LCMT2 METTL16 MIS12 NACC2 NAMPT NMT2 OPLAH
PCNT PLA2G12A POGK PPAT PRF1 PSMB2 PYCR2 RNF115 SAMD3 SBK1 SCRN1 SERPINB8 SLC7A6 SLC9D1 SMARCD3 STX3 TFB1M TM4SF19 TMEM117 TMTC4 TMX2 TSHZ3 TSPAN31 ZFP82 ZNF467

Gene list: PMC6260684-12920 2018 427 MOESM1 ESM.docx-2-EPHB4 EPHB4
Study: PMC6260684
